# immature T cell proliferation

Organism: Macaca mulatta
Source: Gene Ontology annotations
Aspect: biological process
Evidence codes: IEA electronic annotation

The expansion of an immature T cell population by cell division.

Genes annotated directly (1):
- CD209 (CD209 molecule): involved in, IEA

Identifier: GO:0033079
Parent terms: is a T cell proliferation
